ZNF431
Homo sapiens, miEAA, NPInter mature

microRNAs (8):
hsa-miR-203a-3p, hsa-miR-32-3p, hsa-miR-1255b-5p, hsa-miR-513a-3p, hsa-miR-4251, hsa-miR-1255a, hsa-miR-155-3p, hsa-miR-186-3p
